Organism: Homo sapiens
Source: Harmonizome dataset GeneRIF Biological Term Annotations
Set type: biological term
Association: gene-biological term associations from literature-supported statements describing functions of genes
Measurement: association by literature curation

Genes (47):
TNIP2, F2, IRAK4, IKBKG, ELAVL1, TGFB1, TNIP3, CHUK, IFNB1, IRF7, MIR125A, RNF11, BCL2A1, TNF, RELA, ACOD1, BCL3, IFNG, TP53, IRAK1, CASP8, ZFAND6, TBK1, RIGI, MIR29A,
MAP3K7, REL, TNFAIP3, ADIPOQ, CARD10, FAS, CYLD, MIR125B1, CARD11, MALT1, BCL10, TRPC1, SOCS3, OTUD7B, NFKB1, HMOX1, TNIP1, TRAF6, TAX1BP1, TRAF1, BGLAP, IGF1R

Gene list: a20
Murine B-lymphoma cell line. PMID: 14738152 [BTO:0001930] (Experimental Factor Ontology, EFO_0005285)
